Set: regulation of cell differentiation (GO:0045595)
Species: Danio rerio
Database: FishEnrichr library GO Biological Process 2018
Set type: genes annotated to a Gene Ontology biological process

Genes (47):
adora2b, apc2, atoh8, bcl6aa, csf3r, dlx1a, ek1, gata1a, gsc, hic1, irx5a, irx7, jun, junba, junbb, jund, june, klhl41b, mcrip1, mef2ca, myd88, nfkbiaa, osr1, pdgfra, plekhb2,
pthlha, pthlhb, rnf2, runx1, runx2a, runx2b, runx3, si:ch1073-83n3, si:ch211-176g13, si:ch211-253b8, skia, skib, skila, skilb, skor1a, skor1b, skor2, tex26, tfap2b, tlr4bb, tnfrsf1b, uqcc2
